# positive regulation of innate immune response

Organism: Mus musculus
Source: miEAA, miRPathDB GO Biological process mature

microRNAs (16):
- mmu-miR-23b-3p
- mmu-miR-532-5p
- mmu-miR-148a-3p
- mmu-miR-23a-3p
- mmu-miR-135a-5p
- mmu-miR-509-5p
- mmu-miR-582-5p
- mmu-miR-378a-3p
- mmu-miR-135b-5p
- mmu-miR-511-5p
- mmu-miR-369-5p
- mmu-miR-449b
- mmu-miR-1960
- mmu-miR-449c-5p
- mmu-miR-152-3p
- mmu-miR-148b-3p
